Gene set: ecm1
Organism: Homo sapiens
Source: Harmonizome dataset GeneRIF Biological Term Annotations
Set type: biological term
Association: gene-biological term associations from literature-supported statements describing functions of genes
Measurement: association by literature curation
extracellular matrix protein 1. This gene encodes a soluble protein that is involved in endochondral bone formation, angiogenesis, and tumor biology. It also interacts with a variety of extracellular and structural proteins, contributing to the maintenance of skin integrity and homeostasis. Mutations in this gene are associated with lipoid proteinosis disorder (also known as hyalinosis cutis et mucosae or Urbach-Wiethe disease) that is characterized by generalized thickening of skin, mucosae and certain viscera. Alternatively spliced transcript variants encoding distinct isoforms have been described for this gene. [provided by RefSeq, Feb 2011] (NCBI Entrez Gene Database, 1893)

Genes (4):
ECM1 MMP9 TEX101 TFAP2C
